# Zolpidem

Organism: Homo sapiens
Source: Harmonizome dataset DrugBank Drug Targets
Set type: drug
Association: protein-drug associations by manual literature curation
Measurement: association by literature curation

An imidazo[1,2-a]pyridine compound having a 4-tolyl group at the 2-position, an N,N-dimethylcarbamoylmethyl group at the 3-position and a methyl substituent at the 6-position. (Chemical Entities of Biological Interest Ontology, CHEBI_10125)

Genes (11):
CYP1A2 CYP2C19 CYP2C9 CYP2D6 CYP3A4 CYP3A5 CYP3A7 GABRA1 GABRA2 GABRA3 PTGS1

Link: http://www.drugbank.ca/drugs/DB00425
